Phenotype: abdominal 1 lateral trichoid sensillum lh1
Species: Drosophila melanogaster
Database: FlyBase phenotype annotations (phenotypic class, or the anatomical structure affected)
Description: Any abdominal lateral trichoid sensillum lh1 (FBbt:00002839) that is part of some abdominal segment 1 (FBbt:00000022).
Identifier: FBbt:00002840
Synonyms: abdominal 1 lateral sensillum trichodeum lh1
Parent terms: is a abdominal lateral trichoid sensillum lh1; part of larval abdominal segment 1

Genes whose perturbation gives this phenotype (1):
- Nrg (Neuroglian): Nrg<l10> (heat sensitive) PMID:9058324
